GO0030500 regulation of bone mineralization
Rattus norvegicus, miEAA, miRWalk GO mature

microRNAs (1):
rno-miR-1-3p
